Organism: Xenopus laevis
Source: Alliance of Genome Resources disease annotations
Evidence codes: IEA electronic annotation

Associated genes (14):
- cxcl8a.L (C-X-C motif chemokine ligand 8a gene 1 L homeolog): implicated via orthology, IEA based on CXCL8 (Hsa)
- cxcl8a.S (C-X-C motif chemokine ligand 8a gene 1 S homeolog): implicated via orthology, IEA based on CXCL8 (Hsa)
- hmox1.L (heme oxygenase 1 L homeolog): marker via orthology, IEA based on HMOX1 (Hsa)
- hmox1.S (heme oxygenase 1 S homeolog): marker via orthology, IEA based on HMOX1 (Hsa)
- il10.L (interleukin 10 L homeolog): marker via orthology, IEA based on IL10 (Hsa)
- il10.S (interleukin 10 S homeolog): marker via orthology, IEA based on IL10 (Hsa)
- lta.L (lymphotoxin alpha L homeolog): implicated via orthology, IEA based on LTA (Hsa)
- lta.S (lymphotoxin alpha S homeolog): implicated via orthology, IEA based on LTA (Hsa)
- mbl2.L (mannose binding lectin 2 L homeolog): marker via orthology, IEA based on MBL2 (Hsa) | implicated via orthology, IEA based on MBL2 (Hsa)
- nfe2l2.L (NFE2 like bZIP transcription factor 2 L homeolog): marker via orthology, IEA based on NFE2L2 (Hsa)
- nfe2l2.S (NFE2 like bZIP transcription factor 2 S homeolog): marker via orthology, IEA based on NFE2L2 (Hsa)
- slc11a1.L (solute carrier family 11 member 1 L homeolog): implicated via orthology, IEA based on SLC11A1 (Hsa)
- tnf.L (tumor necrosis factor L homeolog): implicated via orthology, IEA based on TNF (Hsa)
- tnf.S (tumor necrosis factor S homeolog): implicated via orthology, IEA based on TNF (Hsa)

Disease: visceral leishmaniasis
A leishmaniasis that is the most severe form of the disease caused by protozoan parasites of the Leishmania genus, resulting in the infection of the internal organs such as liver, spleen and bone marrow. The symptoms include fever, weight loss, and an enlarged spleen and liver.
Identifier: DOID:9146
Synonyms: black fever; infection by visceral leishmaniasis; kala azar
Parent terms: is a bone disease; is a splenic disease; is a liver disease; is a leishmaniasis
